# ZNF747 (zinc finger protein 747)

Organism: Homo sapiens
Source: ChEA3 tissue library, fibroblast
Content: genes co-expressed with the factor in samples of this tissue

Co-expressed genes (300):
C1orf210, SCN3B, TBX6, SPDYE10, GSTM1, SULT2A1, AP006285.1, AP006285.2, IHO1, NR5A2, HOATZ, SLC9B1, CYP8B1, GPR132, RP5-1068B5.1, KCNH6, OR7E39P, ALDH16A1, RP11-244F12.1, SPDYE9, OR7E43P, SPDYE11, PIAS1, SLC27A5, PDCD6IPP2,
PFKFB1, EPHA10, CYP17A1, AC005176.2, RPS24P8, DAPL1, TLR5, ABCG5, PCF11, RP11-52B19.10, SFMBT1, MILR1, SKP1P1, FBXL18, LTB4R2, LDHBP1, ZBTB8B, RP11-455G16.1, RP11-346D6.4, DYDC1, AL354828.2, CFAP418, RP11-691N7.6, PPP1R14D, NSMCE1,
EI24, FITM2, RPL31P2, AL353898.1, NSUN3, IQCN, PRMT8, MTND4P30, STKLD1, C6orf141, SLC35D1, ETFA, MGC2752, CCL22, AGMAT, RP11-568K15.1, TEX11, NDUFA7, RP3-393P12.1, KIR3DX1, CAPNS2, CDH7, RP13-383K5.4, NDUFS6, CLDN22,
ADAM1B, C5AR1, CC2D1A, GARIN2, TPSB2, GTF2IP11, CHEK1, QPCTL, CMB9-22P13.1, TSLIG2, TRIM56, TMEM213, ELF3, IL10, QTRT1, NPHS1, TMEM51, TTBK2, LRG1, CFAP299, CDKL5, FLJ42102, RP4-701O16.5, STK16, RHOG,
MAB21L3, LRRC46, RP11-169L17.3, NCCRP1, AC063976.7, SLC13A4, STAP2, GPN2, MTCO3P21, RP11-234N17.1, RP11-198M15.1, BNIPL, TSEN2, AIRE, SAG, RP11-58E21.1, ZNF548, MAU2, RPL12P10, KLB, HSPA4L, G6PC2, KCTD9P4, GPR155, DGKA,
IFT22, RPL12P17, MTERF4, TTF1, KCTD9P2, PCDHB11, TM9SF1, RP11-758N13.3, HNRNPA3P5, GS1-309P15.4, ZNF844, PDCD7, SNX29P2, MLXIPL, SCAND2P, ITGAL, SPACA6, RETREG2, TMPRSS4, GPR12, RP11-531F16.3, NISCH, TCEA2, ZNF594, SLC36A3,
METTL2B, EXPH5, TMC4, SEC14L4, RPL30P14, STAC2, ZNF321P, MED31, RP11-157G21.2, ZNF383, RSPH3, ZNF430, ECHDC2, SPC25, BCAS1, CRTC1, RP11-486A14.1, WNT9B, GNRHR2, ELOVL5, GNG7, ZNF180, TLCD3B, POLM, ZIK1P1,
PMPCA, ATP1A4, ING1, CYP4F11, SCARF1, DLEC1, ARAP2, RP11-358L22.2, CCZ1, ADH4, CTCFL, RP11-805L22.2, SOCS7, SLC47A1, PSPN, SPMIP8, MYO1F, CAPS, ANKS3, SLC19A4P, MRPS17, NAIF1, MTRFR, SLC13A5, AC009302.2,
NSUN4, ZNF785, FN3K, RPL30P15, ZNF169, FUT1, ZNF549, IKZF3, PCDHA9, CCDC88B, RP11-941H19.2, LAT, CXorf38, ZNF154, RP1-283E3.4, ANKRD30BP2, SCN1A, AC156455.2, SLC7A13, RP11-467J12.4, CEACAM22P, RENBP, CTD-3105H18.14, SENP7, GP2,
RPS24P6, VAV1, OR1AB1P, ZSCAN20, GPAM, RPS6KL1, VN1R1, CIBAR1P2, TSLIG3C, UPK1B, CFAP97D1, RP11-44D5.1, ALG1L9P, ZNF766, JAKMIP3, TMEM268, SPATA1, ZNF665, DRC8, RP11-849H4.2, DHODH, TAF8, LRRC37A3, LRRC37A5P, CCDC57,
PLA2G2C, ANKRD45, ZNF366, TBC1D27P, ZNF713, AL645728.1, RPLP0P2, KLF17, UBAP1L, ODAPH, MYLK3, NEIL1, ZNF432, FAM86EP, ASPA, A2ML1, CYP3A43, RAD51D, CWC25, LRTOMT, RPS23P7, GRAMD2A, TLCD5, EXD3, CNKSR3,
RAD1, TMC8, CTC-260F20.3, LAMP3, ANKLE2, FRG2, NKAPP1, SLC36A2, PINLYP, AK7, RSBN1, PIGR, APOA2, TMEM220, SETD1A, GRM6, RBM43, ZNRF1, ARID4B, FOXF1, CEP43, KIAA0586, ZNF470, SMPD3, ZNG1C
